Organism: Macaca mulatta
Source: Gene Ontology annotations
Aspect: biological process
Evidence codes: IEA electronic annotation

Genes annotated directly: involved in, IEA (7):
DDX3X, LRRC8D, LRRC8E, NLK, PKD2, SERPINB6, TRPV4

Further genes annotated to more specific terms (17):
OXSR1, CAPN3, SLC4A11, RCSD1, AKR1B1, TRPV3, YBX3, MYLK, ATP1A1, STK39, WNK3, PTGS2, ZFP36L1, EPO, CASP3, SLC12A6, WNK1

GO term: cellular response to osmotic stress
Any process that results in a change in state or activity of a cell (in terms of movement, secretion, enzyme production, gene expression, etc.) as a result of a stimulus indicating an increase or decrease in the concentration of solutes outside the organism or cell.
Identifier: GO:0071470
Synonyms: cellular osmotic response; cellular osmotic stress response
Parent terms: is a response to osmotic stress; is a cellular response to chemical stress; is a cellular response to abiotic stimulus
Child terms with annotated genes: osmosensory signaling pathway (4); intrinsic apoptotic signaling pathway in response to osmotic stress (1); cellular response to non-ionic osmotic stress (1); cellular response to salt stress (5); cellular hyperosmotic response (8); cellular hypotonic response (6)
